# regulation of hyaluronan biosynthetic process (GO:1900125)

Organism: Danio rerio
Source: FishEnrichr library GO Biological Process GeneRIF
Set type: genes linked to the term through PubMed papers that mention both

Genes (15):
192346, adgrg6, bmp4, crip2, fgf3, fgf8a, gja1b, hapln1a, has2, hoxc9a, npnta, sema3d, shha, stab2, tmsb4x
